Transcription factor: HIVEP3 (HIVEP zinc finger 3)
Species: Homo sapiens
Database: ChEA3 tissue library, liver
Content: genes co-expressed with the factor in samples of this tissue

Co-expressed genes (300):
TNRC18P1, RP11-557C9.1, PGR, TRPS1, NKAIN1, CST9, CTD-2008P7.6, GPR139, HCAR1, PRLR, PXDNL, RP11-575N15.1, BRIX1P1, TBC1D9, THSD4, HNRNPA1P14, RP11-486B10.4, ESR1, RP11-88E18.1, RGS22, DACH1, ARSG, ERBB4, SDK2, CTD-2046J7.1,
SRGAP1, RP11-124L9.2, ITIH6, GATA3, ZNF107, RP11-16O13.1, WASF5P, BPTF, TESMIN, ELAPOR1, SLC39A6, GRAMD4P8, PRR12, PRKACB, PRR36, RIMS1, HOXB13, NHLH2, BCAS3, ARHGAP35, ZNF415P1, IRX5, EVL, CHCHD3P1, PHF21B,
ZNF610, SYCP2, PIK3R3, TEAD2, RAD17P1, CASZ1, BCL2, PROB1, ADCY1, PREX1, TANC2, ZNF92, KMT2C, FMN1, PCDHGA5, RUNX1, ZNF808, MED13L, CELSR2, NCKAP5, NUFIP2, REPS2, INPP4B, SIX4, ZNF138,
PCDHGA9, ABO, NAALADL2, ARHGEF38, ARID2, KB-1562D12.2, VWA2, PCDHGB1, MTCL2, ZNF609, ZNF83, CD44, LRGUK, CRACR2A, RP11-115D7.3, MRTFB, FAM222B, SLC4A7, MECP2, ZNF680P1, TPSG1, AC004813.1, USP17L19, PCDHGB3, GUSBP3,
VAV3, RP11-1264N5.1, SRPK2, CBX1P2, RP11-376N17.4, MED13, AC012513.4, SYTL2, TBC1D8B, SPEN, AL050303.11, ZMIZ1, SERTAD4, PCDHGB8P, POTEI, SPDYE3, KAT6B, RP11-497H16.5, MIPOL1, PRDM2, SPDEF, SLC25A39P1, FGF5, KMT2D, ZNF528,
IGF1R, ODF2L, NIBAN1, LRRC49, AL136097.1, OR4C5, DPRXP4, KMT2E, RP11-269G24.8, FAM227A, TET2, NEDD4, PHC3, TMEM212, LLNLR-304A6.2, FSIP1, ORC4, MAPT, MACF1, FAM241A, ARHGAP32, TLE3, RPS6KA5, GSG1, ARID1B,
APPBP2, RP11-124L9.1, PKNOX2, MTND2P31, INPP5J, LA16C-431H6.6, ZNF766, ZNF701, CELSR1, OPHN1, PCDHGA11, ARID1A, ZNF473, MYB, SLC9A4, ASTN2, RAB30, AL023875.1, RPAP2, ALMS1, PBX1, ZNF736, SUPT6H, PPM1D, NUTM2B,
TMEM45A, EXOC4, GUCY1B2, DISP3, C4orf36, PCDHGA6, CFAP54, SPDYE16, YLPM1, EP300, PCDHGB9P, MTND1P11, RP11-153M7.3, FTH1P2, ASH1L, ANKRD36B, TRPM4, ATP9B, AC017081.1, AC017081.3, ITPR1, ARHGAP22, MORC4, SHC4, PEAK1,
TMEM268, ZNF611, GARIN3P1, ORAI2, NFIC, SPACA6, RP11-311D14.1, RP11-317B17.4, SMAD2, CACNA2D2, CEP89, KPNA5, SIPA1L3, TMEM182, NAV1, LATS1, ZMYND8, MPPED2, TP53I11, CYSLTR1, AC073333.1, ARFGEF3, SSH1, ZNF480, ZNF836,
C1QBPP2, AGO3, ASB3, TLK2, HTN1, SSC5D, LDHAL6CP, SPATA31G1, ITPKB, ANKRD36, SPC25, HERC1, CA12, BCAS4, WDPCP, BLTP2, DACT3, HELB, NOTCH2NLA, OLFML2A, TRERF1, KLF8, NCOA6, ZNF43, NOTCH2,
PCDHGA4, ANKRD36C, LMX1B, DGKE, EFCAB13, RASEF, FTO, FRYL, GK5, ZFHX2, SYMPK, RP11-589F5.4, RHOH, ZNF347, MYO6, BMPR2, SNX29, ERV3-1, RP11-274J7.3, CACNG4, SARM1, RAB31, GYG2P1, FRK, IL17RD,
DDX3P1, NSRP1, PCDHA9, DNAJC18, ZNF264, CFLAR, HNRNPA3P11, KAT6A, ADGRV1, TACR1, ANKMY1, RERE, HIVEP2, PCLO, BLOC1S6, MBD5, ZNF793, SLC9A1, NF1, RP11-274B21.1, PDZD2, GOSR1, PSMD10P1, TTC6, CMYA5
